Organism: Homo sapiens
Source: ChEA3 tissue library, ovary
Content: genes co-expressed with the factor in samples of this tissue

Co-expressed genes (300):
EFCAB14P1, RP11-365D9.1, SPATA31D2P, RP11-760D2.13, FTH1P22, SRPK2P1, OR5B3, OR4E2, OR4A41P, RP11-395A23.1, VN1R76P, CEACAMP9, OR7E89P, GCSHP2, CTD-2014N11.2, RP11-30P21.2, RP11-688H10.1, RP11-629B11.4, RP11-91J3.1, ZSWIM5P1, TRAV1-1, OR7E159P, ZPBP2, MKNK2P1, TMEM196,
RP11-665E10.5, KRT18P51, CTD-2381F24.1, RP11-864G5.1, ZFRP1, TMEM207, OR6V1, MTCO2P11, SEPTIN14P19, DPRXP3, CLDN18, ZNF177, XPO6P1, RP11-64C12.3, LINC00266-2P, MTND5P35, ARHGAP40, AC004987.9, MFSD1P1, PBX2P1, KLHL10, SKP1P3, RP11-1082I11.2, MED15P6, OR7E116P,
OR14J1, DNAJC8P1, UBE2V1P6, RP11-18M17.1, PIGUP1, SPANXN1, RPL23AP25, P2RY10, TRIM60P18, ANKDD1B, CTD-2158P22.1, AC105342.1, ANKK1, WFDC11, FABP2, AC009963.5, BCAS2P2, MTND1P28, RPL36AP43, CDC27P1, RPL7AP26, FXYD7, RP11-23F23.3, DPH3P1, PMS2P4,
H2AZP4, IL17RE, SLC9A8, TMX2-CTNND1, KRT8P31, KCNK4, MTND5P6, RP11-428G5.7, GAPDHP71, POLE, DDX43P1, TRAV8-3, OR4A19P, HNRNPA1P49, ZNF75BP, CD33, AE000660.4, BTBD10P1, RP11-369K16.1, SHANK1, ZNF831, RP11-503N18.5, PLD4, SNAPC5, CSMD2,
SCLY, SYNPR, RP13-401N8.3, C3orf86P, ZNF10, FAR1P1, ATP6V0A4, RPL10AP1, ASCL3, SHOX2, HNRNPA3P11, VPS54, RP11-69L16.6, RP3-425P12.4, RP11-686G8.1, CLEC3A, AC090602.2, RP3-499B10.3, METTL14, OSTCP8, RP1-102E24.6, AC005517.3, CASTOR3P, CFAP91, OR4K7P,
YWHAQP5, TMA16P2, TRPV4, CD300LD, KRT37, FAM3A, RP11-382B18.3, GTF2IRD2P1, MROH1, ABC7-42418200C9.1, KRTAP3-1, SH2D4A, STOX1, AC019070.1, RP11-486B10.4, SHISAL1, ITM2BP1, KRT19P2, EBF2, RTEL1P1, ZNF224, OR2A13P, CCSER1, ZNF90P1, ACSF3,
GUCA1C, RP11-309P22.1, GFI1B, MTND5P7, CD28, GPR82, KCNN2, PRKG1, MED17, GOLGA6L17P, URGCP, CTD-2313D3.1, PTTG2, ZNF841, ARG2, RP11-288K12.1, LRRC39, AC156455.2, RP11-449H3.1, CACNA1S, RP11-157J24.1, FPGT-TNNI3K, MEGF10, PLA2G4C, RGS17,
LA16C-60H5.7, SMAP2, SEPTIN7P9, PTH1R, AC093106.4, AC010886.2, TMEM255A, SP3P, ZCWPW1, RP4-593M8.1, ZNF592, CDK10, RP11-146E13.5, PIK3AP1, BRAP, ENSAP2, XXBAC-BPG181M17.5, YWHAEP7, CD8B, GAPDHP62, CYP2A7, RBP7, CCL23, FAM133DP, GRID2IP,
SCML4, RPN1, AKAP10, ZNF280A, MRPS31, PTPN5, EGFEM1P, BP-2171C21.6, EIF2B1, AC006014.8, RAB17, SDK2, PGLYRP4, RIPPLY3, HHAT, RSPH6A, RP11-444E17.6, CHSY3, HOXC8, JAKMIP1, ZG16, CLNK, SSX1, SIGLEC12, BEAN1,
SENP6, ABLIM2, TEX55, CACNG8, IMPDH1P6, PTGES3L, SHROOM4, FHIT, RP11-597D13.7, CENPBD1P, DHDDS, AP000349.1, AP000349.2, RP11-391L3.5, GLIPR1L2, EIF1P3, ZNF605, RP11-3K24.1, PLEKHM3, EYA1, NAALADL1, ZNF33BP1, RP1-76C18.1, KLRK1, AC010287.1,
HEATR9, GALNT15, PRPF6, SIGLEC8, APOBEC3D, LRRIQ1, ZNF77, AIF1L, OR10J8P, LENG1, USP29, RIPK3, CHIAP2, RPL29P25, APC, ICAM4, ACTG1P16, RP5-1022E24.6, APELA, DIP2C, SLC52A1, ARHGAP44, LRRC34, RLIMP1, CTD-2024I7.1,
CHST6, PMS2P11, KCNAB1, C2CD2L, TPI1P2, FMC1-LUC7L2, SLC7A13, SWT1, ZNF763, RAB35, GSTZ1, CEP128, WDR11, DRC11L, TOR2A, CASZ1, EIF4A2P5, EFCAB3, PTGER4P3, NPAS1, KRTAP12-2, OR9A3P, REXO1L11P, KCNG4, BECN2

Transcription factor: MYT1 (myelin transcription factor 1)
